Neoplasms, Therapy-Associated
Homo sapiens, DisGeNET, curated associations

UMLS: C0086696
Class: Neoplastic Process

Associated genes (6):
- CSF3 (colony stimulating factor 3): score 0.30; CTD; 1 papers
- DAPK1 (death associated protein kinase 1): score 0.30; CTD; 1 papers
- GSTM1 (glutathione S-transferase mu 1): score 0.30; CTD; 1 papers
- PML (PML nuclear body scaffold): score 0.30; CTD; 1 papers
- RAD9A (RAD9 checkpoint clamp component A): score 0.30; CTD; 1 papers
- RARA (retinoic acid receptor alpha): score 0.30; CTD; 1 papers
